# Central post-stroke pain

Organism: Homo sapiens
Source: Enrichr library Rare Diseases AutoRIF ARCHS4 Predictions
Set type: genes associated with a disease
Resource: https://amp.pharm.mssm.edu/geneshot/

Genes (200):
TNFSF12, LILRB3, TMEM127, MBP, ATG16L2, RETN, VSIR, FPR1, PAQR6, HK3, RASSF2, CYBB, AK5, FGF1, NACC2, MYADM, CSRNP1, KCNJ10, HRH2, LRRC25, SH2B3, SNX18, C19orf38, SLC11A1, DENND3,
LGI3, PLCB2, ADGRG3, TLR1, KCNAB2, PTPRE, AQP4, NLRC4, SUN2, AOAH, FPR2, PLXNC1, ARHGAP31, PHF24, MTMR10, BACH1, ATP2B4, GLT1D1, CD300LB, ITGAX, DLG4, DOCK5, LYZ, SFXN5, CLEC4E,
SFTPC, MAP3K3, AQP9, AC018755.18, TMEM170B, KIAA0513, SSH2, CD93, IGF2R, TLR2, FAM168A, TLN1, CEACAM8, ACSL1, MEGF9, ADGRE2, TPPP, ARAP1, GAS7, IRAK3, GPRC5B, DGKZ, RFLNB, PLEKHB1, MCL1,
P2RY13, NFAM1, PPP3R1, LILRA2, IRAG1, ITPKB, BST1, DYSF, SIRPB2, ZCCHC24, MPEG1, ARHGEF2, FMO2, ATP1A2, ZEB2, MEF2D, IL6R, NDRG2, CD302, DOK3, PADI2, RAB44, AQP1, LYN, LILRA1,
CFP, ACTR2, TLR8, ALOX5, TREML4, SASH1, SORT1, PTAFR, QKI, ATP11A, CLEC7A, ABCA2, DAAM2, DEFA3, MYO1F, ARHGAP30, CARNS1, KCNH3, SFTPA2, CAMKK2, PADI4, RASGRP4, LILRA6, PPP1R9B, PGLYRP1,
SLC46A2, KLF13, AP5B1, ITPRIP, ABCA3, NCF2, PLP1, TECPR2, OGFRL1, FGR, SZT2, SIRPB1, ARRB2, GNAI2, SFTPA1, TTYH2, NAMPT, DENND5A, ASPNAT, MOG, OSCAR, FRY, MYO9B, CSF2RB, CAMTA2,
SIGLEC5, FCN1, TREM1, SIRPA, FCAR, LRRK2, LMTK1, WDFY3, GCA, HCK, PLBD1, C5AR1, TMEM235, SLC12A6, SFTPB, GABBR1, GAB2, ZFP36, PLEKHM2, CR1, FMNL1, DEFA1, ARHGEF11, ITGAM, DEFA4,
FOXO4, IQSEC1, NOD2, HAPLN2, CPPED1, MLC1, IL17RA, KCNJ9, MTURN, CTSS, SEPTIN4, APOBR, CYP4F3, MMP8, BCL6, FOSL2, LIPN, STX11, MAG, HAL, ADD1, SPTBN1, THEMIS2, SIGLEC14, RELT
